Pathway: lung small cell carcinoma pathway
Species: Homo sapiens
Database: Rat Genome Database Pathway Ontology annotations
Description: Small cell lung cancer is an aggressive type of lung cancer. Several pathways appear to be deregulated and they include the intrinsic apoptotic pathway, PI3K-Akt signaling and changes in oncogene transcription factors such as Myc and p53.
Identifier: PW:0000704
Synonyms: oat cell carcinoma of lung pathway; SCLC pathway; small cell carcinoma of lung pathway; small cell lung cancer pathway; small cell lung carcinoma pathway; small cell neuroendocrine carcinoma of lung pathway
Parent terms: is a lung cancer pathway
Evidence codes: IEA electronic annotation

Genes annotated directly: IEA from KEGG (85):
- AKT1 (AKT serine/threonine kinase 1)
- AKT2 (AKT serine/threonine kinase 2)
- AKT3 (AKT serine/threonine kinase 3)
- APAF1 (apoptotic peptidase activating factor 1)
- BCL2 (BCL2 apoptosis regulator)
- BCL2L1 (BCL2 like 1)
- BIRC2 (baculoviral IAP repeat containing 2)
- BIRC3 (baculoviral IAP repeat containing 3)
- CASP9 (caspase 9)
- CCND1 (cyclin D1)
- CCNE1 (cyclin E1)
- CCNE2 (cyclin E2)
- CDK2 (cyclin dependent kinase 2)
- CDK4 (cyclin dependent kinase 4)
- CDK6 (cyclin dependent kinase 6)
- CDKN1B (cyclin dependent kinase inhibitor 1B)
- CDKN2B (cyclin dependent kinase inhibitor 2B)
- CHUK (component of inhibitor of nuclear factor kappa B kinase complex)
- CKS1B (CDC28 protein kinase regulatory subunit 1B)
- COL4A1 (collagen type IV alpha 1 chain)
- COL4A2 (collagen type IV alpha 2 chain)
- COL4A4 (collagen type IV alpha 4 chain)
- COL4A5 (collagen type IV alpha 5 chain)
- COL4A6 (collagen type IV alpha 6 chain)
- CYCS (cytochrome c, somatic)
- E2F1 (E2F transcription factor 1)
- E2F2 (E2F transcription factor 2)
- E2F3 (E2F transcription factor 3)
- FHIT (fragile histidine triad diadenosine triphosphatase)
- FN1 (fibronectin 1)
- IKBKB (inhibitor of nuclear factor kappa B kinase subunit beta)
- IKBKG (inhibitor of nuclear factor kappa B kinase regulatory subunit gamma)
- ITGA2 (integrin subunit alpha 2)
- ITGA2B (integrin subunit alpha 2b)
- ITGA3 (integrin subunit alpha 3)
- ITGA6 (integrin subunit alpha 6)
- ITGAV (integrin subunit alpha V)
- ITGB1 (integrin subunit beta 1)
- LAMA1 (laminin subunit alpha 1)
- LAMA2 (laminin subunit alpha 2)
- LAMA3 (laminin subunit alpha 3)
- LAMA4 (laminin subunit alpha 4)
- LAMA5 (laminin subunit alpha 5)
- LAMB1 (laminin subunit beta 1)
- LAMB2 (laminin subunit beta 2)
- LAMB3 (laminin subunit beta 3)
- LAMB4 (laminin subunit beta 4)
- LAMC1 (laminin subunit gamma 1)
- LAMC2 (laminin subunit gamma 2)
- LAMC3 (laminin subunit gamma 3)
- MAX (MYC associated transcriptional regulator X)
- MYC (MYC proto-oncogene, bHLH transcription factor)
- NFKB1 (nuclear factor kappa B subunit 1)
- NFKBIA (NFKB inhibitor alpha)
- NOS2 (nitric oxide synthase 2)
- PIAS1 (protein inhibitor of activated STAT 1)
- PIAS2 (protein inhibitor of activated STAT 2)
- PIAS3 (protein inhibitor of activated STAT 3)
- PIAS4 (protein inhibitor of activated STAT 4)
- PIK3CA (phosphatidylinositol-4,5-bisphosphate 3-kinase catalytic subunit alpha)
- PIK3CB (phosphatidylinositol-4,5-bisphosphate 3-kinase catalytic subunit beta)
- PIK3CD (phosphatidylinositol-4,5-bisphosphate 3-kinase catalytic subunit delta)
- PIK3CG (phosphatidylinositol-4,5-bisphosphate 3-kinase catalytic subunit gamma)
- PIK3R1 (phosphoinositide-3-kinase regulatory subunit 1)
- PIK3R2 (phosphoinositide-3-kinase regulatory subunit 2)
- PIK3R3 (phosphoinositide-3-kinase regulatory subunit 3)
- PIK3R5 (phosphoinositide-3-kinase regulatory subunit 5)
- PTEN (phosphatase and tensin homolog)
- PTGS2 (prostaglandin-endoperoxide synthase 2)
- PTK2 (protein tyrosine kinase 2)
- RARB (retinoic acid receptor beta)
- RB1 (RB transcriptional corepressor 1)
- RELA (RELA proto-oncogene, NF-kB subunit)
- RXRA (retinoid X receptor alpha)
- RXRB (retinoid X receptor beta)
- RXRG (retinoid X receptor gamma)
- SKP2 (S-phase kinase associated protein 2)
- TP53 (tumor protein p53)
- TRAF1 (TNF receptor associated factor 1)
- TRAF2 (TNF receptor associated factor 2)
- TRAF3 (TNF receptor associated factor 3)
- TRAF4 (TNF receptor associated factor 4)
- TRAF5 (TNF receptor associated factor 5)
- TRAF6 (TNF receptor associated factor 6)
- XIAP (X-linked inhibitor of apoptosis)
